Organism: Homo sapiens
Source: Harmonizome dataset GAD Gene-Disease Associations
Set type: disease
Association: gene-disease associations curated from genetic association studies
Measurement: genetic association by data aggregation from genome-wide association and other genetic association studies

Genes (35):
- ABCB1 (ATP binding cassette subfamily B member 1)
- ACE (angiotensin I converting enzyme)
- AGT (angiotensinogen)
- AGTR1 (angiotensin II receptor type 1)
- AGTR2 (angiotensin II receptor type 2)
- ARHGAP45 (Rho GTPase activating protein 45)
- CYP3A5 (cytochrome P450 family 3 subfamily A member 5)
- ESR1 (estrogen receptor 1)
- ESR2 (estrogen receptor 2)
- HLA-A (major histocompatibility complex, class I, A)
- HLA-B (major histocompatibility complex, class I, B)
- HLA-C (major histocompatibility complex, class I, C)
- HLA-DPB1 (major histocompatibility complex, class II, DP beta 1)
- HLA-DQA1 (major histocompatibility complex, class II, DQ alpha 1)
- HLA-DQB1 (major histocompatibility complex, class II, DQ beta 1)
- HLA-DRB1 (major histocompatibility complex, class II, DR beta 1)
- HLA-H (major histocompatibility complex, class I, H (pseudogene))
- HSPA1L (heat shock protein family A (Hsp70) member 1 like)
- IFNG (interferon gamma)
- IFNGR2 (interferon gamma receptor 2)
- IL10 (interleukin 10)
- IL10RB (interleukin 10 receptor subunit beta)
- IL1R1 (interleukin 1 receptor type 1)
- IL2 (interleukin 2)
- IL4 (interleukin 4)
- IL4R (interleukin 4 receptor)
- IL6 (interleukin 6)
- IRF1 (interferon regulatory factor 1)
- LTA (lymphotoxin alpha)
- PECAM1 (platelet and endothelial cell adhesion molecule 1)
- TGFB1 (transforming growth factor beta 1)
- TGFB2 (transforming growth factor beta 2)
- TLR4 (toll like receptor 4)
- TNF (tumor necrosis factor)
- VDR (vitamin D receptor)

Gene set: graft-versus-host disease
